Organism: Homo sapiens
Source: Harmonizome dataset PhosphoSitePlus Substrates of Kinases
Set type: kinase
Association: substrate-kinase associations from low-throughput or high-throughput phosphoproteomics data
Measurement: association by data aggregation

Genes (1):
- SRF (serum response factor)

Gene list: DMPK
dystrophia myotonica-protein kinase. The protein encoded by this gene is a serine-threonine kinase that is closely related to other kinases that interact with members of the Rho family of small GTPases. Substrates for this enzyme include myogenin, the beta-subunit of the L-type calcium channels, and phospholemman. The 3' untranslated region of this gene contains 5-37 copies of a CTG trinucleotide repeat. Expansion of this unstable motif to 50-5,000 copies causes myotonic dystrophy type I, which increases in severity with increasing repeat element copy number. Repeat expansion is associated with condensation of local chromatin structure that disrupts the expression of genes in this region. Several alternatively spliced transcript variants of this gene have been described, but the full-length nature of some of these variants has not been determined. [provided by RefSeq, Jul 2008] (NCBI Entrez Gene Database, 1760)
Link: http://www.ncbi.nlm.nih.gov/gene/1760
